GO0035307 positive regulation of protein dephosphorylation
Rattus norvegicus, miEAA, miRWalk GO mature

microRNAs (3):
rno-miR-150-5p, rno-miR-290, rno-miR-342-3p
